# PMC6991993-pone.0228565.s001.xlsx-Sheet1-ABL1 ABL1

Organism: Homo sapiens
Source: Enrichr library Rummagene kinases
Set type: gene sets mined from supplementary tables of open-access papers
Resource: https://rummagene.com/

Genes (62):
- ABL2 (ABL proto-oncogene 2, non-receptor tyrosine kinase)
- ACVR2A (activin A receptor type 2A)
- ADAMTS20 (ADAM metallopeptidase with thrombospondin type 1 motif 20)
- ADGRL3 (adhesion G protein-coupled receptor L3)
- AFF1 (ALF transcription elongation factor 1)
- AFF3 (ALF transcription elongation factor 3)
- AKAP9 (A-kinase anchoring protein 9)
- AKT1 (AKT serine/threonine kinase 1)
- AKT2 (AKT serine/threonine kinase 2)
- AKT3 (AKT serine/threonine kinase 3)
- ALK (ALK receptor tyrosine kinase)
- APC (APC regulator of Wnt signaling pathway)
- AR (androgen receptor)
- ARID1A (AT-rich interaction domain 1A)
- ARID2 (AT-rich interaction domain 2)
- ARNT (aryl hydrocarbon receptor nuclear translocator)
- ASXL1 (ASXL transcriptional regulator 1)
- ATF1 (activating transcription factor 1)
- ATM (ATM serine/threonine kinase)
- ATR (ATR checkpoint kinase)
- ATRX (ATRX chromatin remodeler)
- AURKA (aurora kinase A)
- AURKB (aurora kinase B)
- ITGA9 (integrin subunit alpha 9)
- ITGB2 (integrin subunit beta 2)
- ITGB3 (integrin subunit beta 3)
- JAK1 (Janus kinase 1)
- JAK2 (Janus kinase 2)
- JAK3 (Janus kinase 3)
- JUN (Jun proto-oncogene, AP-1 transcription factor subunit)
- KAT6A (lysine acetyltransferase 6A)
- KAT6B (lysine acetyltransferase 6B)
- KDM5C (lysine demethylase 5C)
- KDM6A (lysine demethylase 6A)
- KDR (kinase insert domain receptor)
- KEAP1 (kelch like ECH associated protein 1)
- KIT (KIT proto-oncogene, receptor tyrosine kinase)
- KLF6 (KLF transcription factor 6)
- KRAS (KRas proto-oncogene, GTPase)
- LAMP1 (lysosome associated membrane protein 1)
- LCK (LCK proto-oncogene, Src family tyrosine kinase)
- LIFR (LIF receptor subunit alpha)
- LPP (LIM domain containing preferred translocation partner in lipoma)
- LRP1B (LDL receptor related protein 1B)
- LTF (lactotransferrin)
- LTK (leukocyte receptor tyrosine kinase)
- MAF (MAF bZIP transcription factor)
- MAFB (MAF bZIP transcription factor B)
- MAGEA1 (MAGE family member A1)
- MAGEA10 (MAGE family member A10)
- MAGEA11 (MAGE family member A11)
- MAGEA12 (MAGE family member A12)
- MAGEA2 (MAGE family member A2)
- MAGEA2B (MAGE family member A2B)
- MAGEA3 (MAGE family member A3)
- MAGEA4 (MAGE family member A4)
- MAGEA6 (MAGE family member A6)
- MAGEA8 (MAGE family member A8)
- MAGEA9 (MAGE family member A9)
- MAGEA9B (MAGE family member A9B)
- MAGI1 (membrane associated guanylate kinase, WW and PDZ domain containing 1)
- POT1 (protection of telomeres 1)

Study: PMC6991993
